Organism: Homo sapiens
Source: Harmonizome dataset GeneRIF Biological Term Annotations
Set type: biological term
Association: gene-biological term associations from literature-supported statements describing functions of genes
Measurement: association by literature curation

Genes (1478):
A1BG, A2M, ABCA1, ABCB1, ABCB4, ABCC1, ABCC11, ABCC2, ABCG1, ABCG2, ABCG5, ABCG8, ABO, ABRA, ACAT1, ACE, ACE2, ACHE, ACKR1, ACP5, ACTL7A, ACVR1, ACVRL1, ACY1, ADA,
ADAM10, ADAM12, ADAM17, ADAM28, ADAM8, ADAMTS13, ADAMTS4, ADAMTS5, ADARB1, ADH1B, ADH4, ADIPOQ, ADIPOR1, ADIPOR2, ADIPQTL4, ADM, ADRB2, ADRB3, AFM, AFP, AGER, AGR2, AGRP, AGT, AGTR1,
AHSG, AIF1, AIMP1, AIRE, AKAP13, AKAP4, AKR1B10, AKR1C3, AKT1, ALB, ALCAM, ALDH1A2, ALDH2, ALOX12, ALOX5, ALPG, ALPL, ALPP, ALPQTL4, AMBP, AMH, ANG, ANGPT1, ANGPT2, ANGPTL2,
ANGPTL3, ANGPTL4, ANGPTL6, ANGPTL8, ANKH, ANXA1, ANXA2, ANXA5, AOC1, AOC3, APC, APCS, APLN, APOA1, APOA2, APOA4, APOA5, APOB, APOBEC1, APOBEC2, APOC1, APOC3, APOE, APOH, APOL1,
APOM, APP, AQP4, AQP9, AR, AREG, ARG1, ARHGDIB, ARHGEF12, ARID5B, ARMS2, ARRB2, ATF3, ATP7B, AVP, AVPR2, AXL, AZGP1, AZU1, B2M, B3GALNT1, B3GALT5, B3GALT5-AS1, BAD, BBC3,
BCHE, BCL10, BCL2, BCL2L11, BDNF, BGLAP, BID, BIRC5, BMI1, BMP2, BMP4, BMP7, BMPR1B, BMPR2, BPI, BRAF, BRCA1, BRINP3, BSG, BTBD9, BTN2A1, BUD13, C1QA, C1QB, C1QBP,
C1QC, C1QTNF3, C1R, C1S, C2CD2, C3, C4A, C4B, C4BPA, C5, C5AR1, C5AR2, CA12, CA2, CA9, CADM1, CALB2, CALCA, CALCB, CALD1, CAMK2A, CAMK2G, CAMP, CAPN10, CARTPT,
CASP12, CASP3, CASR, CAT, CAV1, CAV3, CAVIN1, CAVIN2, CAVIN3, CBS, CCK, CCL1, CCL11, CCL17, CCL18, CCL19, CCL2, CCL20, CCL21, CCL22, CCL23, CCL24, CCL26, CCL27, CCL3,
CCL4, CCL5, CCL8, CCN1, CCN2, CCND1, CCNI, CCR1, CCR2, CCR3, CCS, CD14, CD163, CD19, CD200, CD209, CD27, CD274, CD276, CD28, CD320, CD36, CD38, CD40, CD40LG,
CD44, CD46, CD55, CD58, CD59, CD63, CD72, CD80, CD81, CD86, CDA, CDH1, CDH13, CDH5, CDK16, CDK2, CDK4, CDK8, CDKN2A, CDKN2B-AS1, CDO1, CEACAM1, CEACAM3, CEACAM5, CEACAM6,
CELA3B, CES2, CETP, CFB, CFD, CFH, CFHR1, CFHR3, CFI, CFP, CFTR, CGA, CGB3, CGB5, CHGA, CHI3L1, CHIA, CHIT1, CHKA, CHP1, CHRM2, CIB1, CIITA, CILP2, CKB,
CKBE, CKM, CLCN7, CLDN11, CLDN5, CLIP1, CLU, CMA1, CNDP1, CNNM2, CNR2, CNSN, COBLL1, COG6, COL18A1, COL18A1-AS1, COL1A1, COL22A1, COL2A1, COL3A1, COMP, COMT, CP, CPA1, CPAP,
CPB2, CPS1, CR1, CR2, CRH, CRHR1, CRIM1, CRISPLD2, CRP, CRYAB, CSE1L, CSF1, CSF3, CSNK1E, CST3, CSTA, CSTB, CTAG1B, CTAG2, CTCFL, CTF1, CTLA4, CTNNAL1, CTNNB1, CTSB,
CTSD, CTSK, CTSL, CTSS, CUZD1, CX3CL1, CX3CR1, CXCL1, CXCL10, CXCL11, CXCL12, CXCL13, CXCL16, CXCL2, CXCL5, CXCL8, CXCL9, CXCR3, CXCR6, CYBA, CYBB, CYC1, CYCS, CYP11B2, CYP17A1,
CYP19A1, CYP1A1, CYP1A2, CYP1B1, CYP21A2, CYP24A1, CYP26A1, CYP26B1, CYP27B1, CYP2C19, CYP2C9, CYP2D6, CYP2E1, CYP2R1, CYP3A5, CYP3A7, CYP7A1, CYP7B1, CYP8B1, DAPK1, DBH, DDAH1, DDAH2, DEFA1, DEFA3,
DEFB1, DEFB4A, DEFT1P2, DHCR7, DHFR, DIABLO, DICER1, DIO1, DIO2, DIO3, DKK1, DKK3, DLEC1, DLK1, DMD, DMKN, DNAJB6, DNASE1, DNASE2, DNMT1, DOCK7, DOCK8, DPP4, DRD2, DSG1,
DSG3, DYSF, E2F3, EBAG9, ECD, EDN1, EDNRA, EEF2, EFNA1, EGF, EGFL6, EGFR, EGR1, EGR2, ELANE, ELK1, ELN, EMSY, ENG, ENHO, ENO1, ENO2, ENPP1, ENPP2, ENPP3,
ENTPD1, EPAS1, EPCAM, EPCIP, EPHA2, EPO, EPOR, ERAP1, ERAP2, ERBB2, EREG, ERG, ERVW-2, ESAM, ESM1, ESR1, ESR2, EYA4, F13A1, F13B, F2, F2R, F3, F7, F8,
FABP1, FABP2, FABP3, FABP4, FABP5, FABP7, FABP9, FADS1, FANCB, FAS, FASLG, FASN, FBN2, FCAR, FCER1A, FCER2, FCGR1A, FCGRT, FCN1, FCN2, FCN3, FDPS, FEN1, FETUB, FGA,
FGB, FGF19, FGF2, FGF21, FGF23, FGF3, FGFR1, FGFR3, FGFR4, FGG, FGL2, FH, FLG, FLT1, FLT3LG, FLT4, FMR1, FN1, FNBP1L, FNDC5, FOLR1, FOXE1, FOXO1, FOXO3, FOXP3,
FPR2, FSCN2, FSHB, FSHR, FST, FSTL1, FSTL3, FTCD, FTH1, FTL, FTO, FUCA1, FUCA2, FURIN, FUT5, GABRR2, GAL, GALNT3, GAS6, GAS7, GAST, GBA1, GC, GCG, GCKR,
GDF15, GDI2, GDNF, GFAP, GFER, GGCX, GGT1, GGT2P, GH1, GH2, GHR, GHRHR, GHRL, GIP, GJA1, GLB1, GLIPR1, GLP1R, GLRX2, GLUL, GNA13, GNAS, GNLY, GOLM1, GOT1,
GOT2, GP1BA, GP1BB, GP5, GP6, GP9, GPBAR1, GPC3, GPI, GPLD1, GPRASP1, GPT, GPT2, GPX1, GPX3, GRB2, GREM1, GRIK1, GRN, GRP, GSK3B, GSR, GSTM1, GSTO1, GSTP1,
GSTT1, GZMA, GZMB, H2AX, H2BC12L, HADHAP1, HAMP, HAS1, HAVCR1, HBA1, HBB, HBEGF, HCRT, HDAC6, HDC, HFE, HGF, HGFAC, HIF1A, HJV, HLA-A, HLA-B, HLA-C, HLA-DQA1, HLA-DQB1,
HLA-DRB1, HLA-G, HLTF, HMGB1, HMGCR, HMOX1, HNF1A, HNF4A, HNRNPA2B1, HOTAIR, HOXA10, HP, HPGD, HPP1, HPR, HPSE, HRAS, HRG, HSD11B1, HSF1, HSP90AA1, HSPA1A, HSPA1B, HSPA4, HSPA8,
HSPB1, HSPB2, HSPD1, HTR2A, HTR2C, HTRA1, HTRA3, HYAL1, ICAM1, ICAM2, ICOS, ID2, ID3, IDH1, IDH2, IDO1, IFI27, IFIH1, IFNA1, IFNA2, IFNAR1, IFNG, IFNGR1, IFNL1, IFNL2,
IFNL3, IGAN1, IGES, IGF1, IGF1R, IGF2, IGF2R, IGFALS, IGFBP1, IGFBP2, IGFBP3, IGFBP5, IGFBP6, IGFBP7, IGHA1, IGHE, IGHM, IGK, IGKC, IGKV3-20, IGL, IL10, IL10RA, IL11, IL12A,
IL12B, IL13, IL13RA1, IL15, IL15RA, IL16, IL17A, IL17F, IL17RA, IL18, IL18BP, IL18R1, IL19, IL1A, IL1B, IL1R1, IL1R2, IL1RAP, IL1RN, IL2, IL20, IL21, IL21R, IL22, IL22RA1,
IL23A, IL23R, IL24, IL27, IL2RA, IL2RB, IL2RG, IL31, IL32, IL33, IL33R, IL36B, IL37, IL4, IL4R, IL5, IL5RA, IL6, IL6R, IL6ST, IL7, IL9, ILF3, INHA, INHBA,
INHBB, INHBC, INS, INSR, IRAK4, IRF1, IRF5, IRF7, IRS1, IRS2, ISCA1, ITGA2B, ITGA4, ITGA5, ITGAL, ITGAX, ITGB1, ITGB3, ITIH4, ITLN1, ITPA, JAK2, JUN, KCNA4, KCNE1,
KCNJ10, KCNJ11, KCNJ6, KCNK9, KDR, KIR2DL3, KIR2DS2, KISS1, KIT, KITLG, KL, KLB, KLF14, KLF6, KLK10, KLK11, KLK13, KLK2, KLK3, KLK5, KLK6, KLRK1, KNG1, KRAS, KRT18,
KRT19, KRT20, KRTAP11-1, KRTAP13-4, KRTAP19-5, L1CAM, LAMA5, LAMB1, LAMB2, LAMC1, LBP, LCAT, LCN1, LCN2, LCP1, LCT, LDHA, LDHB, LDHC, LDHD, LDLR, LECT2, LEP, LEPQTL1, LEPR,
LGALS1, LGALS13, LGALS2, LGALS3, LGALS3BP, LGALS4, LGALS7B, LGALS9, LHX3, LIF, LILRB4, LINC00315, LINC00319, LINC00479, LIPC, LIPE, LIPG, LMNA, LMO7, LNPEP, LOX, LPA, LPL, LPXN, LRG1,
LRP1, LRP2, LRP5, LRRC3, LRRC32, LSM14A, LTBP1, LTF, LUM, LYPLA1, MACC1, MAG, MAGEA4, MAOA, MAP1LC3B, MAP2K1, MAP2K4, MAPK1, MAPK14, MAPK3, MAPK8, MAPKAPK2, MAPT, MARK3, MASP1,
MASP2, MBL2, MBL3P, MBP, MCAM, MCM9, MCTS1, MDK, MDM2, MED25, MELTF, MET, MFAP4, MFGE8, MGAT1, MGMT, MGP, MIA, MICA, MICB, MIF, MIR1-1, MIR1-2, MIR122, MIR1254-1,
MIR1256, MIR125B1, MIR126, MIR1275, MIR130A, MIR1322, MIR133A1, MIR135B, MIR138-1, MIR141, MIR142, MIR143, MIR145, MIR146A, MIR150, MIR155, MIR15B, MIR16-1, MIR17, MIR181A1, MIR185, MIR186, MIR18A, MIR190A, MIR191,
MIR192, MIR194-1, MIR194-2, MIR195, MIR196A1, MIR19A, MIR200C, MIR205, MIR206, MIR208A, MIR208B, MIR20A, MIR21, MIR210, MIR215, MIR22, MIR221, MIR223, MIR25, MIR27B, MIR29A, MIR29B1, MIR29C, MIR34A, MIR367,
MIR370, MIR371A, MIR372, MIR373, MIR375, MIR378A, MIR425, MIR451A, MIR483, MIR484, MIR499A, MIR571, MIR574, MIR652, MIR885, MIR92A1, MIR95, MIRLET7B, MLH1, MLN, MLXIPL, MME, MMP1, MMP10, MMP11,
MMP12, MMP14, MMP2, MMP25, MMP3, MMP7, MMP8, MMP9, MNT, MPL, MPO, MPZ, MRAP, MRC1, MRPL17, MRTFA, MS4A1, MS4A2, MSH2, MSI1, MSLN, MSMB, MSR1, MST1, MSTN,
MT-ND2, MTCH1, MTHFR, MTR, MTRR, MTTP, MUC1, MUC16, MUC5AC, MX1, MX2, MYC, MYD88, MYH9, MYLIP, MYLK, MYOC, MYOCD, MZB1, NAGA, NAMPT, NCAM1, NCAN, NCOA3, NECTIN4,
NEDD4L, NEFH, NEFL, NELFCD, NES, NEWENTRY, NFATC1, NFATC2, NFKB1, NFKB2, NGF, NGFR, NKX3-1, NKX6-1, NME1, NNMT, NOS1, NOS1AP, NOS2, NOS3, NOX1, NPAS2, NPC1, NPC1L1, NPHS1,
NPHS2, NPPA, NPPB, NPPC, NPR2, NPSR1, NPY, NQO1, NR1D1, NR1H3, NR1I2, NR3C1, NRAS, NRG1, NSD1, NSD2, NTF3, NTF4, NTRK1, NTRK2, NTRK3, NTS, NUCB2, NUDCD1, NUP88,
OLFM4, OLR1, OPCML, OPRM1, OR51E2, ORAI1, ORM1, OSCAR, OSM, P2RX7, PADI4, PAEP, PAPPA, PAPPA2, PARD6A, PARK7, PARP1, PBX4, PCA3, PCSK9, PCYT2, PDCD1, PDCD5, PDE3A, PDE8B,
PDGFA, PDGFB, PDGFD, PDGFRB, PDPK1, PDZK1IP1, PECAM1, PEMT, PEPD, PER1, PF4, PFKFB4, PGA3, PGC, PGF, PGLYRP2, PGR, PHEX, PIAS1, PIBF1, PIGF, PIGV, PIK3CA, PIK3CB, PIK3CG,
PIK3R1, PIP, PKM, PLA2G10, PLA2G2A, PLA2G4A, PLA2G7, PLA2R1, PLAU, PLAUR, PLCG1, PLG, PLTP, PMCH, PNLIP, PNPLA3, POMC, PON1, PON2, PON3, POSTN, PPARA, PPARD, PPARG, PPARGC1A,
PPBP, PPBPP1, PPP2CA, PPY, PRDX1, PRDX2, PRDX3, PRDX4, PRG2, PRKAB1, PRKACA, PRKCA, PRKCD, PRL, PRNP, PROS1, PROZ, PRSS2, PRTN3, PSEN1, PSG1, PSG2, PSIP1, PSMA3, PTGDR2,
PTGDS, PTGER2, PTGS2, PTH, PTHLH, PTK2, PTK2B, PTN, PTP4A3, PTPN11, PTPN22, PTPN6, PTS, PTX3, PYY, QDPR, RACK1, RAF1, RARRES2, RASSF1, RB1, RBBP7, RBP4, RCOR3, REG1A,
REG1B, REG3A, REG4, RELA, REN, RET, RETN, RFX1, RGS16, RHOA, RLN1, RLN2, RLN3, RNASE2, RNASE3, RND3, RNLS, RNU6-1, ROBO1, ROBO4, RORA, RPL11, RPLP0, RSF1, RUNX2,
RUNX3, RWDD2B, S100A1, S100A12, S100A4, S100A6, S100A8, S100A9, S100B, S100P, SAA1, SAA2, SAA3P, SAA@, SALL4, SCARB1, SCD, SCGB1A1, SCGB1D2, SCGB2A2, SCGB3A2, SDC1, SDC2, SDC4, SDCBP,
SEC14L2, SELE, SELENOP, SELENOS, SELL, SELP, SEMA3A, SEPHS1, SEPSECS, SEPTIN9, SERPINA1, SERPINA12, SERPINA3, SERPINA6, SERPINB3, SERPINB4, SERPINC1, SERPINE1, SERPINF1, SERPINF2, SERPING1, SERPINI1, SETX, SFRP2, SFRP5,
SFTPA1, SFTPD, SGK1, SGK2, SGK3, SHBG, SIGLEC5, SIGLEC7, SIGLEC8, SIRT1, SKP2, SLC10A2, SLC16A2, SLC17A3, SLC19A1, SLC22A12, SLC28A2, SLC28A3, SLC2A2, SLC2A9, SLC38A3, SLC40A1, SLC45A3, SLC5A1, SLC6A3,
SLC6A4, SLC9A1, SLCO1B1, SLCO1B3, SMAD1, SMAD3, SMARCAL1, SMPD1, SNCA, SNCG, SNRNP70, SOAT1, SOCS1, SOCS3, SOD1, SOD2, SOD3, SORD, SOST, SOX2, SP1, SPACA1, SPARC, SPINK1, SPINK5,
SPINK7, SPINT2, SPP1, SRD5A2, SREBF2, SRF, SST, ST2, ST3GAL4, ST6GALNAC2, ST6GALNAC4, STAT3, STIP1, STMN1, STX5, SULF1, SULT2A1, SYCN, SYK, SYT1, TAC1, TBC1D4, TBXA2R, TCF25, TCF7L2,
TCN2, TEK, TERT, TF, TFAP4, TFCP2, TFF1, TFF2, TFF3, TFPI2, TFR2, TFRC, TG, TGFA, TGFB1, TGFB1I1, TGFB2, TGFB3, TGFBI, TGFBR1, TGFBR2, THBD, THBS1, THOC5, THPO,
THRA, THRB, TIMP1, TIMP2, TIMP3, TIMP4, TJP1, TK1, TKTL1, TLN1, TLR2, TLR4, TLR9, TMPRSS2, TMPRSS6, TMSB4X, TNC, TNF, TNFRSF10B, TNFRSF11A, TNFRSF11B, TNFRSF17, TNFRSF1A, TNFRSF1B, TNFRSF21,
TNFRSF6B, TNFRSF8, TNFRSF9, TNFSF10, TNFSF11, TNFSF12, TNFSF13, TNFSF13B, TNFSF14, TNFSF18, TNFSF8, TNNC1, TNNI1, TNNI3, TNNT1, TNNT2, TNXB, TOMM40, TOR1A, TOR2A, TP53, TP73, TPI1, TPO, TPSAB1,
TRAF2, TRAPPC11, TREM1, TREML1, TRIB1, TRIM21, TRIM26, TRPM1, TRPM7, TSHB, TSHR, TSLP, TTPA, TTR, TUBB3, TXN, TXNIP, TYMS, TYR, UBASH3A, UBE2L3, UBE2S, UCHL1, UCN, UCP1,
UCP2, UCP3, UGT1A1, UGT1A4, UGT1A6, UGT1A9, UGT2B7, ULBP2, UMOD, UNC93B1, UQCC1, USF1, USP21, USP36, USP8, UTS2, UTS2B, VASP, VAV1, VCAM1, VCAN, VCP, VDR, VEGFA, VEGFC,
VEGFD, VHL, VIL1, VIM, VIP, VKORC1, VNN1, VSNL1, VTCN1, VTN, VWA2, VWF, WFDC2, WFIKKN2, WNT1, WNT3A, WNT5A, WNT5B, XCL1, XDH, XIAP, XRCC1, XYLT1, XYLT2, YAP1,
YWHAB, ZNF230, ZPR1

Gene set: serum
1: The watery portion of an animal fluid remaining after coagulation: a (1): blood serum (2): antiserum b: whey c: a normal or pathological serous fluid (as in a blister). 2: The watery part of a plant fluid. (BRENDA Tissue and Enzyme Source Ontology, BTO_0001239)
